Organism: Homo sapiens
Source: ChEA3 tissue library, upper GI
Content: genes co-expressed with the factor in samples of this tissue

Co-expressed genes (300):
SMG7, EIF3FP3, UPF1, EIF4H, KHSRP, SLC25A5P1, PTBP1, CLSTN1, ZNF488, EEF1A1P16, TAGLN2, RP11-274B21.4, MT-CO1, LAPTM4B, CD276, RPSAP47, SIX4, CCAR2, YBX1, SHMT2, CDC25B, SERPINH1, HDGF, NONO, TTC41P,
TVP23C-CDRT4, YWHAG, SSTR5, LDHB, POM121, HNRNPF, RP11-104D3.2, SPINDOC, EEF1A1P29, RPL8, CAPRIN1, RP11-500M8.7, EIF5A, MT-ND5, AGRN, CSE1L, ULBP3, PYCR3, YBX1P2, PSME2P2, VSTM5, DHX37, ACTG1P15, XRCC6P2, PFN1,
PLK1, AL021546.6, G6PD, SLC25A6, HNRNPA3P12, GOT2, KRT8P13, RP11-577H5.5, IMPDH2, HMX1, GNB2, ALG1L6P, HOXD11, KRT8P14, IQCJ-SCHIP1, HSP90AB1, SLC25A5P5, SLC3A2, HMGA1, TRIM28, EIF4A1P10, RANGAP1, RPS2P5, NOTUM, AURKA,
RP11-603B24.2, LSR, CCT3, HNRNPA1P8, SSU72L5, SSU72L2, GHITM, POTEF, GAPDHP38, NEK2P4, NOLC1, RP11-989E6.13, GEMIN8P4, HNRNPA1P26, VAX2, CCT6A, UBFD1, TEX19, WBP2, SLC9A3P2, TIGD3, ARF1, MROH6, DVL2, PDIA3,
ANKRD52, VAV2, HNRNPA3P10, ESPNL, PTGES3, MCM4, TMEFF1, UBQLN4P1, LHX3, EEF1A1P2, C1QBP, RP11-244F12.1, CCT5, TRIP6, PPIAP9, DDX21, EIF4A1P7, GAPDHP58, C1QL4, LMNB1, CHRM4, SCRN1, TSSK6, VOPP1, NECAB2,
RAVER1, RP5-961K14.1, GANAB, FAM89A, PLEK2, UNC13D, KLK14, LAS1L, GDA, ACTBP1, NUCLEOLIN, CHCHD2, KRT8P48, SNRPFP1, FAM53A, SAPCD2, TLX1, INHA, RP11-262H14.5, ACTBP2, TTYH3, EEF1A1P26, POTEKP, GAPDHP65, GAPDHP69,
SRP9P1, LPCAT1, HOXD12, GJA3, PABPC1, TUBB4B, BLCAP, DARS2, PSPHP1, NDC1, IARS2, ALX4, NAA50, CCDC187, TPX2, HSPE1P3, RP11-274E7.2, SLC1A5, ANXA2P1, NSMF, HOXD13, KRT8P8, PKM, RBMXP2, PRR5,
YWHAZP2, AHCY, U2AF2, SEPTIN9, GPR39, GNAS, LDHAP3, CCT5P2, XRN2, CHCHD2P8, ABHD17AP4, KRT8P7, RANP1, HNRNPA1P28, PRSS23, FOXM1, CRYBB2, RPL29, HSPD1, KRT18P28, COASY, FAM201B, XRCC6P5, DUSP5P1, ATXN2L,
EPHB4, KRT9, HNRNPKP1, FASTKD5, CTD-3074O7.11, COL17A1, HOXC10, HMGA1P1, IRAK1, SCD, RP11-5P18.10, ARF3, ANKRD63, MARS1, DNMT3B, FSCN1, MT-ND4, SUMF2, RPL9P29, FIBCD1, MYBL2, YWHAZP4, ATP5F1B, PAX7, AQP10,
RP11-146E13.5, ACLY, EGFR, ARFGAP1, MTX1LP, WNT10A, NDUFS2, RPLP0, PSMD2, SLC39A1, AC234582.2, RPL4P1, MTSS2, ACTL8, SLC25A5, PUF60, CTSH, TEDC1, EEF1A1P34, EEF1A1P42, OLA1, ORC5, MCM7, ALYREF, ZNF664,
HTR6, AC018641.7, CCT4, CHCHD2P2, KRT8P32, BST2, GTF3C4, ARHGDIA, RP11-553P9.1, KPNA2, ZMIZ2, SPANXA1, SPANXA2, RANP6, AC078899.1, NCAPD2, PSAT1, GTF2IP4, XRCC6, HNRNPA3P1, PKMP5, HSPE1-MOB4, HSPD1P5, AC011290.5, TEX261,
RP11-630I5.1, TPI1P2, GFUS, SCDP1, CS, HNRNPA3, AC090945.1, NUP188, PTPA, CDH3, LRRN4, DYNC2I2, SF1, KRT74, EIF5AP4, GLE1, LGALS3BP, WNT7B, NRG1, SENP3-EIF4A1, ARTN, POLD2P1, GARS1, KDM1A, AP001052.1

Transcription factor: TCF3 (transcription factor 3)
